Set: Flunitrazepam
Species: Homo sapiens
Database: Harmonizome dataset CTD Gene-Chemical Interactions
Link: http://ctdbase.org/detail.go?type=chem&acc=D005445
Set type: chemical
Association: gene-chemical associations by manual literature curation
Measurement: association by literature curation

Genes (18):
AKR1C1, AKR1C2, AKR1C3, AKR1C4, CASP3, CASP7, CRP, CXCL8, CYP2C19, CYP3A4, CYP3A5, GABRA1, GABRA2, GABRB3, GABRG2, UGT1A1, UGT1A3, UGT2B15
